Organism: Homo sapiens
Source: Harmonizome dataset GeneRIF Biological Term Annotations
Set type: biological term
Association: gene-biological term associations from literature-supported statements describing functions of genes
Measurement: association by literature curation

Genes (259):
ABCB1, ACE, ACE2, ADAM12, ADAM17, ADAMTS13, ADH1C, ADIPOQ, ADORA2B, AGER, AGT, AIP, ALK, ANGPTL8, APOA1, APOA2, APOA5, APOE, APP, AR, ARMS2, AVPR2, BIRC5, BMP15, BRCA1,
BRCA2, C3, CAV1, CBFB, CCK, CCL22, CCND1, CD24, CD38, CD44, CD81, CDKN1B, CDKN2A, CEACAM5, CEACAM6, CFH, CFHR5, CFTR, CNR1, COMT, CREB1, CRP, CSF1, CSF3, CTCFL,
CTNNB1, CXCL10, CXCL12, CXCL8, CXCR4, CYP19A1, CYP1A1, CYP2C19, CYP3A5, CYP4F2, DCLK1, DMD, DNAJB11, DNMT3A, DRD2, DRD3, DRD4, DRD5, EDN1, EGFR, ENPP2, ERBB2, ERCC1, ERCC2, ESR1,
EZR, F10, F2RL1, F3, F5, FABP2, FASLG, FGFR3, FLT4, FMR1, FOS, FOXP3, GHR, GHRL, GHSR, GJB2, GJB6, GLA, GPX1, GRIA2, GRIA4, GRIN3A, GRN, GSTM1, H2AZ1,
HARS1, HFE, HGF, HIF1A, HLA-B, HLA-DQB1, HLA-DRB1, HRH4, HSP90AA1, HSPA4, HTR2A, HTR3A, HTR3B, HTRA1, HTRA2, IDO1, IGF1, IGF2, IGF2R, IGH, IKZF1, IL10, IL17A, IL18, IL1A,
IL1B, IL22, IL32, IL6, ILK, INHBB, IRF6, ITGB1, JUN, KHDC3L, KISS1, KIT, KLK4, KRAS, LGALS3, LHCGR, LRRK2, LTA, LTF, MAGEA3, MAOB, MAP2, MASP2, MAZ, MC4R,
MDM2, MECP2, MEFV, MEN1, MFN2, MGMT, MIR146B, MIR200A, MIRLET7A1, MKI67, MMP2, MMP9, MPL, MSTN, MTHFR, MTOR, MUC16, MYH11, NASP, NAT1, NAT2, NEFL, NF2, NFE2L2, NOD1,
NPPB, NPS, NPSR1, NTRK1, OPA1, OPTN, OXTR, P2RX7, PAH, PDE4D, PDGFRA, PDYN, PIGV, PINK1, PLA2G7, PLCD1, POLR2A, POR, PPARD, PPARG, PRKACA, PRKN, PRNP, PTAFR, PTEN,
PTPN22, RAB25, REN, RETN, REV3L, S100B, SCARA3, SCARB1, SCGB2A2, SERPINA10, SERPINA12, SERPINE1, SIRT6, SLC30A8, SLC46A1, SLC6A3, SLC6A4, SNAP25, SNCA, SOCS3, SOD1, STK11, STX1A, TFAP2A, TGFA,
TGFB1, TLR2, TLR4, TMSB10, TMSB4X, TNF, TNFRSF11A, TNFRSF8, TNFSF11, TNFSF13B, TNNI3, TOP2A, TP53, TP73, TRB, TSHR, TSPO, TYMS, UCHL1, UCP3, UGT1A, VCAM1, VDR, VEGFA, VEGFC,
VEGFD, VKORC1, VWF, WLS, WRN, WT1, XRCC1, ZAP70, ZFPM2

Gene list: regarding
